MEIS2
Homo sapiens, Harmonizome dataset JASPAR Predicted Human Transcription Factor Targets 2025

Meis homeobox 2. This gene encodes a homeobox protein belonging to the TALE ('three amino acid loop extension') family of homeodomain-containing proteins. TALE homeobox proteins are highly conserved transcription regulators, and several members have been shown to be essential contributors to developmental programs. Multiple transcript variants encoding distinct isoforms have been described for this gene. [provided by RefSeq, Jul 2008] (NCBI Entrez Gene Database, 4212)

Link: https://ncbi.nlm.nih.gov/gene/4212
Set type: transcription factor
Association: target gene-transcription factor associations predicted using known transcription factor binding site motifs
Measurement: association by computational motif search

Genes (2500):
H4C15, H3C7, AKAP17A, SLC39A13-AS1, SPDYE8, HEBP2, SMYD1, RNASE7, SPMIP10, TERF2, PRR20E, FPGT-TNNI3K, RGPD1, GALP, PFAS, TTR, PTRH2, AKR1C1, CSRP1, ATAT1, H2BC4, CDH19, DLC1, ATP5MGL, MUC4,
CLDN6, RAB34, CD200R1, CNTN2, ZNF658, OR4M2B, UGT2B10, FSHB, RAB43, ALG10B, BPNT1, PORCN, ACER3, AFM, CFH, MAGEB1, UBE2E3, TFEC, ANXA9, CYP3A7-CYP3A51P, COG3, OR2T5, TMPRSS15, FGB, P2RY12,
SLC10A5, OR10K1, PNKD, TBL1XR1, ERCC1, ZDHHC11, KRTAP16-1, MEP1A, ZNF614, TTF2, PRR23D2, TRIM6-TRIM34, OR10A7, TINAGL1, AK4, ASAH2B, DEFB113, PCDHB13, CXCL10, MYRFL, RPL23A, NEU3, ATG4C, APOH, RBAK-RBAKDN,
TRIM55, SHQ1, CYP2C9, MFAP3L, IGIP, SYVN1, CBLN2, NOX4, TRIB3, NELL2, RBMS3, GYG2, CHMP1B, H2AC11, ZFX, LIX1, CYSLTR2, OR56B1, OR2T7, CHGA, OR52A1, LIMD1, MAGEC3, CDH10, LNC-LBCS,
PYROXD1, ANKRD44, TMED9, GHRH, DNPEP, PCDHB11, HTN3, PCDHA6, MMP12, RNASE11, SLC9C1, RBL1, GYPE, PDE6C, OR1C1, ABCC2, SMAD1, RASGRP3, KLC3, GDAP1L1, ZFPM2, PMPCB, NAALAD2, KCNRG, ANXA10,
CA3, TM4SF5, PAPOLG, SKAP2, HIC2, KIF3B, IZUMO2, CPA4, ZC2HC1B, FIP1L1, UBASH3A, RBPJ, XIRP2, OR5T3, CYP2C18, MFN1, OR4S1, MMP10, OR4K2, RGS18, MRPL37, CRLF2, RANBP3L, CABIN1, OR10G9,
STAB2, PLEKHG4, OR2T10, RNPC3, VCX, AGTR2, RNF138, TMEM202, SPDYE11, SPDYE17, SPDYE12, CEACAM21, OR4C11, SPATA9, CRX, POLR1B, NRBP1, LZTS1, CER1, LRIT3, RPL4, OR8I2, BCL2A1, P2RY8, DISP1,
OR4C46, UGT1A8, NT5C1B-RDH14, NAA20, PCDHB6, EHHADH, OR2J1, DUSP19, PRSS58, LIN28B, SCAND1, CELF5, LIPH, CYLC2, KCNU1, KRT82, GPR141, NAALADL2, ASMT, OR10C1, MIURF, PFKFB2, RGMB, LAMB4, AZIN1,
NPVF, OR10A3, IL3RA, OR56B2, DNM3, CHURC1-FNTB, CD1E, ADAMDEC1, DDO, CD200R1L, LRRC69, CCR7, F2RL2, SUV39H1, STYX, UGT2A1, INSIG1, OR8J2, OR4A47, WWTR1, GBP7, ERC2, GDI2, POTEB3, BUB1B-PAK6,
TGFBR1, MYRIP, PTPRU, SELE, KIAA0513, KRTAP19-8, EPB41L5, CFAP144, TRPV1, CHRM5, ZSCAN9, TMC3, CTAGE15, MPZ, KRTAP2-3, OR51A2, MLIP, IQCF2, FOLR2, TULP2, HTATIP2, EFCAB8, SCYGR3, NLRP2B, OR1L3,
FAM151B, SLC34A2, KERA, CACNG8, UBXN8, ABCA9, GPR85, OR13C2, MISP3, GOLGA7B, PLGLB2, RAB40AL, CMKLR2, GAS2L3, OR51F2, DEFA5, APOOL, UGT2B28, GABRR3, SCGB1D1, OR8J1, CCDC54, ERCC6L2, SULT1B1, GOLGA8S,
GOLGA8F, PRIM2, VCX3B, TMPRSS11D, ZNF716, UMPS, WNT16, OR5J2, TBR1, GPATCH2L, NUDT7, IL21, ZNF776, CPA2, OR6C76, GUCY2D, MIER3, HMGB1, BAG2, AGTR1, PRL, CREB5, KRT28, CRB3, SPCS3,
NLRP8, CDC42EP3, OTOL1, OR4E2, MTMR2, DDI2, UBA5, CLDN12, MRPS27, OR6C68, DDX56, TRIM26, GCG, JPT1, GIMD1, HOOK1, OR8H2, OR8K3, F11R, PLIN4, SNRNP200, ZEB1, SPANXD, KAT14, SLC22A14,
ROCK2, OR8U3, TRIM23, DMD, BBOX1, CTSV, TDP1, VWA2, SLCO1B1, BBS12, PXDNL, RSL24D1, CST8, BMX, NXPE2, LIPN, GMNC, NCOA1, ARRDC4, OR51A4, CNGB3, KLRC4-KLRK1, NPIPB11, FKBP7, LYPD1,
H2BW2, LAMP5, KRTAP13-3, CAPSL, PPP1R12B, OR10G8, AADACL2, PDCL3, ASB14, TTPAL, OGDH, ASB11, CHPT1, TMEM95, TCEANC, RPS3, RPUSD4, SIRAL1, GALNT1, GNAT3, C1QTNF7, SMIM20, SPINK6, CCDC172, TAB2,
KYNU, OR5H14, DKK2, SPMIP9, SERPINA9, NOTUM, TNFRSF19, OR52E1, MTHFD2, DMTF1, IL17F, TMIGD1, OR14J1, CDH18, SELENOP, HOMER2, ARMCX5-GPRASP2, FRMD6, KRTAP2-2, OR8D2, POLR3B, MSANTD3-TMEFF1, TTC36, OR5L2, LDLR,
DYNLT5, SEC16B, IL24, PLPP6, ITGBL1, SLC39A12, NLGN3, LURAP1L, SESN3, AQP9, TMEM100, OCRL, FYCO1, TRPM6, CNEP1R1, RNF180, EEFSEC, SLC25A12, CHURC1, RBMX2, ADGRG7, OR5L1, AAR2, CRIPTO3, IFI44L,
FAM120AOS, ADAM20, KRTAP19-1, ARAF, AGAP6, RBMY1D, PRSS23, CDKL1, PRAMEF26, MLF1, HTN1, MINDY4B, HFE, B3GALT2, SGK3, SRFBP1, ESM1, SERPINB10, DGCR6L, TAC4, BPY2B, BPY2, CUZD1, OR52N1, GPAT2,
DSPP, CNOT6, SH3RF2, NLRP1, ACSM2B, GFRAL, TFDP3, ARHGEF7, KLKB1, OR2F2, SLC10A2, OR4N4, GABRP, SLC28A1, FAM25G, CAMSAP2, TMPRSS11A, DMAP1, PLEKHO1, LY96, HMGB4, FBXO47, LGALS16, SUN3, ADAMTS19,
PDE8B, OR9I1, TMPRSS7, SLC28A2, TMPRSS11E, SVOP, SEMA3E, CYP4A22, PADI4, TINAG, RPL34, FXYD1, SAMSN1, SLC48A1, OR8B3, FRG2C, EIF5AL1, PTHLH, VAMP7, TCEAL4, OR5M8, CCDC198, BCKDK, CLEC10A, SGF29,
CAPNS2, GRAMD2B, SSU72L6, PAGE2B, GTF2H2C, CCDC74A, LYZL1, TRIM48, MYO15B, CBLIF, PBLD, ADAM7, CYP2C19, TMEM86A, MUC17, KIFC3, ZNF675, IFI44, LRRN3, HMOX1, PLG, PIP5K1A, YWHAQ, SIAE, LRRC66,
PTGFR, OR13C5, FAM228B, NDST4, PLSCR3, ZSCAN26, DEFB112, PRSS3, ZBTB38, PYDC1, RIDA, OR52E5, UBQLNL, GZMA, TEX47, AHSP, OTOR, ANP32D, CBFA2T2, ZNF24, KIR3DL1, RDH11, IBSP, CGRRF1, TMEM17,
KRT31, DUSP28, LSM6, SLC3A1, DSG3, ABHD13, HEATR3, CA4, ABHD10, WDR26, PLEKHG3, OR4M1, R3HCC1, OR2M7, TSHR, REG3G, MMP8, PGAM4, PRR27, SRBD1, GIMAP2, ALLC, CARD6, ARFIP1, TMCO5A,
MYO16, KLHL8, MAP3K19, HNRNPCL4, SLCO1B3, LYRM1, SLC25A18, SH3D19, RAG2, ZNF563, PCDHB5, EPHA3, RIMBP2, LRP12, EQTN, USP43, NASP, BABAM2, ARMCX1, GIMAP1, CASD1, IL13RA1, CALCB, GLIPR1L1, STYK1,
MCEE, TOM1, OR10G2, HYLS1, ZBTB40, TBX19, PCDHA11, RRAGB, OR2T2, ZIM3, TXK, HLA-A, OR2T11, TSC1, GNAI3, WDPCP, RHOJ, SNX24, MYPN, OR4F15, GPR32, OGN, ZNF804A, TMEM252, STEAP2,
KAT8, ESD, MAT2B, ATP10D, CASR, NOAZFP, KIR2DL4, OR2T6, USP25, OR10V1, DEFB108B, PITRM1, MAGOHB, RTL3, RNF220, PDE6G, PPM1D, SULT1E1, OR5AR1, WFDC1, OGT, CXCL9, STON1-GTF2A1L, PTN, NPIPB9,
OR4X1, ZNF485, WASHC4, CCDC150, TRIM64C, PCBP2, HIF1A, DRD3, PIK3CG, CHAC2, CLEC17A, SPATA7, SHOX, BTNL2, CADPS, MBL2, OR4C15, KLHL15, GALNT11, LY6G6F, HSD17B4, QRSL1, NEO1, SCHIP1, OR4Q3,
VHLL, OSGIN2, UGT2B11, OR5D14, OR8J3, TCHH, FMO3, GRM3, GREM1, AIMP1, H2AB2, HLA-DQA2, PMFBP1, PCDHGB6, ANKFN1, PMEL, SLC25A21, MCCC2, SLF2, RAB9B, TMEM139, OR6S1, ZNF782, RAB14, TRPC6,
DHRS7, STX19, OR13C4, OR10H4, OSTC, ATXN7L2, OR8B12, TMEM62, PRAMEF5, ACSM3, HPX, CFC1, RNF7, GET3, TRIM56, ZNF439, PFKFB1, ANKRD42, FBXO28, CLEC2A, PZP, OR4K14, PDLIM5, IGFL4, WDR76,
VWC2L, TYRP1, OR5AN1, IFT43, PGM2L1, CACNA1C, HMGCR, KLHL38, MEPE, ZNF225, SLC6A20, SOCS2, METAP1D, INTS6L, LRRC39, OR12D3, CASS4, GTF2IRD1, ZNF730, GSTK1, PRKD1, IFI35, OR56B4, RGL4, TBC1D19,
NSRP1, SEMA6D, METAP2, OR6K6, PCDHA8, CLVS1, OR6C4, OR4K15, SLC38A1, TOMM40, USP30, OR5F1, KRTAP3-1, TMEM212, COX7A2L, C1GALT1C1, MAK16, SERPINB12, TRIM24, PLSCR5, MRLN, OR2A12, TLCD4, WWP1, AKAP4,
AREG, MS4A13, SOX2, COL10A1, GARIN6, KRTAP19-3, ADGRE5, TAS2R7, BRDT, OR8G1, CACYBP, SCN10A, RPS21, PSMC3, RBM22, SNX2, PLP1, KCNA4, TSLIG3C, AZIN2, RNASE12, CD44, PHF11, CNTNAP4, NAIP,
IFTAP, RNASE1, RASSF6, OOSP1, ZDHHC13, PLA2G2D, DCX, CELF2, SEH1L, OR5M11, SERPINI2, CDYL, STAMBP, SLC19A1, CLIC5, CMC1, SIGLEC1, NTNG2, STPG1, WDR88, OR52K2, FBXO8, OR8D4, FOXP3, RTTN,
SCG5, SOCS4, PRPS1L1, REPIN1, MTPAP, LACTB2, OR13G1, OR7G3, CD207, RBM43, OR2D3, TGM5, PRPSAP2, OR4N4C, HEPH, MPIG6B, NHLH2, DUSP12, ROS1, CEP295, SNTN, OR4C6, CES5A, H2BC1, H2AC1,
DCTN2, STK4, POLG2, CP, MRS2, KCTD11, CFAP54, TECRL, SP140, EMC9, PROC, WBP1L, BNIPL, RUVBL1, IL19, FBF1, MS4A2, MRPL1, GPR160, ZNF559, OR8K5, UCHL3, COMMD6, NANOS3, ARTN,
KRTAP19-7, NARS2, CRNN, PADI6, DNAJC12, TACR1, COG6, PPIA, CTAGE8, INSL5, NSUN3, LAIR2, EHBP1L1, GPR183, PRAMEF2, PNLIPRP1, PLA2G4F, RBM14-RBM4, DOK1, APOL3, UGT2A3, PRB3, PMF1-BGLAP, RHNO1, LCN8,
RTF1, SEMG1, DCP1A, TMEM81, DNTT, SLC22A2, HBD, H1-2, TTLL10, ZNF559-ZNF177, WFDC12, ITPR1, LIN9, NUP58, OR51S1, PAFAH1B2, VPS53, IL23R, SEMG2, EPSTI1, CCM2, FEZF2, SSU72L5, RBM11, CDH13,
MACIR, MALRD1, HOXB5, KRT20, CYB5R2, COQ7, OR5D18, MAP3K7CL, S100B, PAGE2, NME1, NME1-NME2, NUBPL, OR13C9, UFD1, OLR1, KRTAP7-1, UCP3, OR10G7, ZNF879, EXOC3L1, MAP4K2, H2BC9, SELENBP1, TMPRSS11B,
OMG, ALG13, OR10AG1, PPP2R3A, SEPHS2, FPR2, LMOD3, TXLNB, UTP25, PLEKHA8, TAS2R1, NANOS2, TAFA1, KRTAP20-1, KMO, CHD3, CRB1, ZNF486, GRID2, RNASE9, WDR24, PCDHA5, FANCM, TECTB, LINC02893,
INTS8, COBLL1, PSMC2, CNN2, SF3B6, VCY1B, CNKSR1, LARS1, OR1I1, SSR2, EYS, AOAH, CCL7, LDAH, ASCL3, TAAR2, API5, SEPTIN14, TM4SF1, VXN, LRRTM4, TMEM45B, RPA4, TFPI2, GIN1,
ZNF518A, SPEGNB, PDE4DIP, VNN2, CDK15, OR2B8, CCL5, FUZ, YEATS4, STRADB, XKR3, NUP35, CR2, HOXA2, ACE2, PRXL2A, HCCS, PABPC3, KIF21A, MMP1, EFCAB3, APOBEC3H, SLCO1B3-SLCO1B7, ANKRD53, TRIM49B,
TRIM49C, ADAM15, F13B, PIAS2, OR8G5, RAB2A, FLYWCH1, SUMF1, DEFB107B, COPS2, UBP1, RNF2, KCTD6, KLRF1, ARMCX3, RUNX2, ITGA2, VKORC1, RNF150, KTN1, COMMD4, ZCCHC4, APELA, OR8U1, NICOL1,
SSX3, FER, KGD4, DEFB103B, TNFSF10, RAD9B, FMN2, MGAT5, IL31RA, MRPS35, OR11H6, CTXN3, DHDDS, SLCO1A2, SNRNP70, STK11IP, GJD4, PELI2, AMY2A, SUN5, GNAI1, APLP2, KRTAP1-1, EHD2, BMP5,
PSG8, CD84, OSTN, FZD1, EGF, VPS72, CLDN22, G6PC3, BMPER, OR51Q1, ZNF735, ENPP4, TUBB, ADH6, NEUROD6, TAS2R46, ARHGAP15, POC5, NPIPB12, OR2K2, KCNH5, POLR3G, SPATA3, OR6C75, TSLIG3B,
DRAXIN, CDC73, ITM2B, IL26, CLCA4, FAT4, PLEKHG7, FRMPD2, MPG, CD2, FABP7, RTN4IP1, SUFU, CDK5R1, EVI2A, PRKCI, ASDURF, VPS26A, CPO, BEX3, SOX4, AHSA1, AMY1A, OR56A3, ST3GAL4,
EIF3C, AMBN, SP8, HPRT1, FBXW10B, MARS2, SLC45A2, ZNF577, OR5D13, BTBD3, REDIC1, OR2T3, CS, OR2B6, FBN2, IFNA2, TRO, NAGK, CD160, OR2M4, CXCR5, MRFAP1, PCDHGA3, KRT23, OR2T27,
LARS2, GLB1L3, CTNNB1, SLC38A9, BDH1, MGAT4C, SEPTIN8, OR5K3, SH3YL1, KRT10, SLC6A5, RPS26, TRIM39-RPP21, S100G, SLC38A11, SLC30A8, HTRA1, MSANTD3, MTX2, OR6C6, HVCN1, LSG1, IFI16, ZNF354B, TRHR,
ASB17, TAFA2, IL9, IFNB1, ZNF331, SOAT2, GNRHR, TRMT9B, NCOR1, RETREG2, PECR, CD53, KCNMB3, OR4F17, EBLN1, KIFBP, KRTAP19-6, KNL1, SDHA, CCDC127, VAMP1, LCE1A, NUP107, CD40LG, KLK2,
NMS, ZNG1E, FAR1, FCRLB, IFT88, CFTR, IL5, THBS1, ZC2HC1A, CDKAL1, CFI, GNG5, ABCA8, C1GALT1, ZNF222, OR5M9, PROS1, UGT3A2, ASNS, OR2I1, YIPF4, ANGPTL5, TRIM31, PMCH, HLA-DMB,
DCLRE1B, SUB1, CATSPER3, CDC6, NFILZ, BRINP3, OR6N1, PYGO2, FAIM2, ATP1A4, OR4C5, OR4D6, B3GALT5, JCAD, SPMIP7, INIP, QTRT2, USP44, IPO11, SERPINB4, ZNF100, LARP1B, USP7, CHRNB3, PEX12,
MBOAT4, YLPM1, DEFB104A, PABPC5, MRPL15, TCEAL6, ZNF185, OR4A16, MAP4K5, SYT16, MPZL3, CCDC15, OR52B2, TECPR2, CINP, MPHOSPH10, NPIPB5, TBC1D3K, FAM90A10, FAM90A19, TUBB2B, KHNYN, PCDHB8, TUT1, STRA8,
CYBB, MRPL41, PHLDB2, ADH7, CEP128, TLR3, LY86, NYAP2, OLFML1, DRP2, SPSB2, BPGM, OR6J1, KRTAP13-2, KCNA10, CCDC192, CHRFAM7A, NUP205, OR4K1, VCAN, MYL2, IL36R, RNF185, RAD52, ERC1,
IHO1, IFT81, NDUFA5, PLEKHF2, GUCA1ANB-GUCA1A, PCDHAC2, FMO4, MROH9, CRYGA, FAM237B, CD300LD, MOGAT2, MNAT1, PPT2, PRAMEF15, NOX5, WFDC13, SLC5A5, TSGA13, LCLAT1, FAM184A, KRTAP20-3, BCAS3, CLEC4E, KCNJ13,
GNA15, IQCJ, H1-4, FASLG, DNAJB12, RIT2, ATP1B4, DNASE2B, TOR3A, ZNF510, ZNF410, ADIG, MYOT, DTWD1, OR52I2, KRTAP13-1, KRTAP4-6, TMEM191B, DNAL1, SDC2, DYRK1A, KDM4A, ZNF302, LEAP2, GPRC5D,
PARD3, BEST3, VAPA, ANKRD20A1, RCC1, BRIP1, MMAA, ADAMTS13, UBE2V2, DSE, MRPS14, HNRNPK, IL18, TRAPPC3L, UBR2, OR2A4, CARD16, NUMB, ZNF532, NUB1, HRH2, OR6K3, DPP10, GDNF, UFSP2,
CFAP96, IFIT5, OR2AK2, KCNN2, APBB1IP, SWT1, PFDN4, P2RY14, PLA2G5, CLEC1B, DCLK2, NMUR2, FERRY3, RPP30, EFCAB5, GABRG2, TCF21, SMIM21, ZBTB3, SERTM2, RANGAP1, PCDHGA12, STK17B, OR10G3, DEFB132,
APLP1, CLRN3, HORMAD2, PVRIG, CAMLG, LYRM9, RNF13, CD86, NDUFB4, UBA6, OR4D5, THAP9, ITGAL, OR51B2, RUNDC3B, TOX4, NEK11, SHLD2, TBC1D31, MFAP1, OLFML3, PCDHB10, SYNDIG1, LNPEP, OR52D1,
IL20RB, ANO5, PCDHGB7, TEX264, MTLN, B4GALT2, ITLN1, CDKL4, METAP1, TSPYL4, KRTAP21-3, TLX2, CRISP1, STRIT1, TYW2, ZNF474, PXYLP1, AKR1E2, OR2A5, SOAT1, ABI2, CCNJ, ACACB, TMEM213, RFPL4AL1,
ARSH, PCDHB14, CENPK, PPWD1, KRTAP4-12, SELPLG, PCARE, SERPING1, CHMP6, PCDHGC3, GCLC, ZFP42, TFAM, KRTAP12-3, CCT7, PRADC1, BMP8A, H2AB1, CRPPA, OR5H2, PIGU, KCNJ1, WTAP, ACRV1, ZNF160,
GSTM5, LGALS12, ICOS, GLYATL3, NACA, PHF14, PGAP1, DYTN, OR51B6, SLC26A11, DNAH8, EMILIN1, BEST4, TRMT11, RAD50, NPHP1, PPP1R1C, PSEN1, MMP13, ADAM29, PRCP, TCF7L2, CD163L1, RAB27B, MSH5,
FXR1, UBE2D2, KRTAP12-4, GRAMD1C, OR52M1, FAM177A1, GASK1B, POLR1A, SGIP1, ALG9, SMOC1, PCYOX1, OR8G3, NFIB, P3H2, C8B, CFAP44, OR51B4, HSPB8, AP1M1, NCR1, HIVEP2, ZDHHC1, CIBAR1, PTP4A1,
TMEM8B, KRTAP29-1, SSX4B, NRG1, NPR1, OR14C36, EFEMP1, OC90, KCTD20, OR13F1, CD302, CEP44, CCKAR, BRS3, OR52B4, PACRGL, AGO1, ZNF613, ZPLD1, HNF1A, CIMAP1C, SCG2, WBP2NL, OR9A4, MUC7,
TP53I3, TMLHE, LRRC18, GTSF1L, PDK2, SLC25A4, KRTAP5-11, NCLN, DDX20, SYNM, TMC1, SLFN12L, CAPN6, GEMIN7, OARD1, PEX26, PPP1R1B, RNASE8, NUF2, RRAD, SLC36A1, MYOZ2, CRYGC, CD3E, HRCT1,
IL38, LINC02560, WFDC10A, PAFAH2, KRTAP4-2, BCO2, RPA3, MGST3, SLC1A3, SRSF11, LRRC40, OR51V1, TAAR1, MAGED2, GFM1, KCTD2, RBM41, SERPINB13, LIN37, PSMD14, RORA, RNF128, ZNF578, REG1A, TUBAL3,
ANKRD37, NUDT19, POMGNT1, NELFCD, MAGEA2B, HCLS1, ABCB4, RPSA, GKN1, ARHGEF33, SPOCK2, HSP90AB1, RNF10, TANK, H2AC4, FXYD4, NTMT2, SVIP, SPTY2D1, LARP4, SPATA31F3, ZNF300, NFKBID, EEF1AKMT4-ECE2, MAP3K20,
DSCAM, LGI1, LHCGR, MUL1, OR5D16, ODAPH, NQO2, ATP23, SPMIP3, RAD51AP1, DUT-AS1, STS, OR2M5, SLC9C2, IAPP, AKR1C3, SAXO4, OR5AS1, NOL3, PRNP, ASIC5, PARVG, LRRK2, STAC3, POLR1D,
GCNT7, HOPX, NRBF2, DNAJC7, LRP10, KLRK1, FGFBP2, MSGN1, GIMAP4, GOLGA6D, GOLGA6B, RFXANK, HSPB3, SERPINA12, OR9K2, PRAMEF11, ADAM28, P2RX5, DYDC2, OR1L1, ANKRD66, ST3GAL5, OR51G1, SLC7A2, CPLANE2,
MARCHF11, DHX40, CCDC68, KCNC2, TBX3, SASH3, AGAP4, ADGRL2, ADA2, OR2L2, PDE6D, FABP12, RDH13, DDR1, TEX12, KRTAP4-5, SNX12, MC4R, KRTAP6-1, DEFA4, TEX19, ARHGAP9, CLCN3, NEK1, TGM4,
LRRC49, PRPF18, BLID, LOC100996750, PTOV1, MNDA, POU2F3, LRRC37A3, LRRC28, MCMDC2, SPRY3, IL12RB2, RFLNB, ODF2, LBP, NCOA4, PRSS54, GINS3, CFAP91, SERF1A, SERF1B, LRRC1, PLCB1, TRIM13, TEX11,
LGSN, TBX22, CNOT2, ZCCHC12, PSG6, FBXW12, ACKR4, GARIN4, ZC3HC1, XPA, DOP1A, SULF1, SBDS, FMNL3, SLC49A4, RERGL, SLC25A39, DHRS7B, BPIFC, ETFBKMT, NOBOX, CSTB, IFIT2, DYNC1I2, GLYAT,
SIRAL2, SPANXN2, AGR2, MYL1, ACHE, RANBP6, SLC7A11, KCNIP1, P2RY10, CMC4, SIRPD, NDFIP2, GRIA4, PYHIN1, ZNF280C, DHX34, THADA, PARM1, UBE2C, NLGN4X, CDC5L, LRRC9, WDR83OS, ELSPBP1, SACK1A,
AGMO, CFAP73, OR6A2, GUCY2F, ALPK2, ZDHHC22, KLHL41, ZNF215, CSNK1G3, S100A14, ZSCAN16, AP2A1, SENP8, SPRY2, FIBIN, SLAMF6, SHOC2, CYP3A43, ZDHHC5, ANKDD1B, MAGEA3, CCNY, ARFGEF3, GPR15LG, DEFB136,
PRAMEF1, TMED7-TICAM2, MYOZ3, XKR9, DCK, PDPK1, RHAG, SPACA4, NR5A2, FBXO27, POP5, CCNYL1, RNASE3, GPR50, ANKRD22, PGAP4, WFDC5, BRPF3, PPP2R2B, CSAG2, SGMS2, TCEAL1, SPTBN4, MORC2, GLYATL2,
SSU72L3, DEFB127, UNC13C, LRGUK, GUCY1A1, CCDC152, HOXA5, OR5M3, CNTNAP5, NPRL3, RGS20, MTFMT, SPART, PATE1, CFHR4, CYP3A5, ARSG, ZNF546, ZNF880, TM4SF4, TBCA, MEI1, MAGEB2, ARPP21, LENG9,
ANKRD30B, GPR21, PPIP5K2, ADPRH, MOBP, FAM186A, LIMS1, NPIPB3, NPIPB4, LIG4, TMEM169, KCNJ6, ACTL8, IREB2, ANGPT1, TEX101, HADH, PIK3C3, NAV2, PPDPFL, SLAMF1, DNM1L, DPF2, POLR2G, PLN,
ULBP1, BAG3, EXOC1L, STX11, RAP2C, LCMT1, EHBP1, OR4L1, CDC45, PPARGC1B, FZD6, GPR17, ZNF217, MSH4, PHIP, SSR3, IGF2R, H2BC13, OR7G1, ANKRD36C, GLRX5, PCDHB16, DISP2, KCND2, SPX,
LMO4, RXFP2, UTP23, PCM1, CPED1, NCOA7, CCDC126, PCDHB2, H1-8, UGT2B17, RALGPS2, CFHR3, ENAM, DMAC1, SLC16A7, RBM25, RPP21, DBNL, FLG, CXCL8, CIITA, MMP27, CFAP74, PES1, ANK2,
EXOC1, RASSF4, NAPG, ATPAF1, OMD, UTS2R, SC5D, OR2M3, IFNA6, SLC2A9, PLA2G4A, KRT4, OR9G4, ZSCAN21, IL17B, NDUFV2, ZNF304, OXT, LMCD1, OR6C74, CCDC22, ASCC3, CD83, FOLR3, ADH1B,
PABIR3, IMPACT, FGL2, DEPTOR, PAQR8, DNAAF19, NDUFA2, KPNA5, JPH3, COPS5, ISY1-RAB43, GPNMB, OOSP4A, DTX4, OR6F1, MSL3B, ATP5MG, GULP1, UBE2A, ANKS1A, TAF11, ADAP1, SOSTDC1, IFNA16, PAICS,
TAS2R9, ZNF707, MRGPRX2, ATP12A, OR4K13, CARD18, GOLGA8T, GOLGA8H, TPCN1, DRC10, ATP7A, PGK1, GPC6, PCDHGA2, C1QTNF9, ASCC1, OR1A2, TRPC5OS, METTL17, DYNC2LI1, IGF1, ADH1A, PRRC1, BRI3BP, OR4D11,
FGF13, TRHDE, CAMK4, RHOT1, TFF3, OR2A25, NBPF26, MAP3K4-AS1, ELAC2, GNG2, LY6S, LYZ, CMTM1, EPB41L4A, RSPH9, MPP3, RCOR3, MACC1, LRTM1, BRIX1, ZNF593, CSRNP3, NIPA1, SPIRE2, SLC9A9,
TMEM209, ACSBG1, NOL11, STAT2, SLC35A5, DUSP11, PTGDR, INHBA, LUZP1, SASH1, VGLL4, ACSS3, GSTA5, KRT222, OR4D2, TPH2, LIPJ, PCSK5, CXCL17, HEATR4, NOTCH2NLC, SNX8, MDC1, GPHN, OR2G3,
UGT2B7, CTTNBP2NL, FFAR3, SRRM5, SPATA32, AS3MT, ETV5, GOLGA8B, ELF3, CYSLTR1, VPS50, TLR4, SPATS2, FMO1, AMY1C, UBC, SKA3, MRPL57, ZNF830, PODN, GSTO1, SYNJ1, EYA4, ZFAND2B, OR10A5,
OR1J2, CDC42SE2, UTP14C, ENPP6, DNAI7, C8A, ZBED8L, DAZ2, DAZ4, NTM, STX4, EAPP, MPL, SLC2A14, RBM44, BTNL8, COL21A1, MARCHF7, ATP8A2, RDH5, BDNF, BICC1, BBX, TNFSF13B, HSPA4L,
RAB7A, COL17A1, PLEKHM3, MAGEA10, IL33, GJA10, LHFPL1, HRNR, SPRY1, C1QTNF1, FNDC7, TMCO2, ZC3H8, GLB1L2, KRTAP25-1, PROCR, MYLK4, CATSPER2, FAM181A, OR56A5, SEPSECS, CRNKL1, PEX13, MAGED1, TM9SF2,
ZNF441, CCL20, CSTA, TAC3, CLVS2, KNCN, DIAPH3, KIAA2012, KRT25, GIMAP1-GIMAP5, MAB21L2, CEP350, MEF2C, MSTN, SPATA19, SRSF8, ATF6, RABEPK, OPN3, ARHGAP33, JAM3, FABP9, TPGS1, DBX1, HPSE2,
SMR3B, SPDYA, SPTLC3, ZAN, PPM1B, ZNF268, DDX18, ZNF138, KIF20B, SBSPON, SMTN, CFAP161, RTBDN, STMND1, TNIP3, MPEG1, FAM47B, OR10A6, APOLD1, TAS2R50, ASAH2, TRIM5, TRPM8, CFAP206, IFNA14,
YAE1, GPSM3, HOXC12, OTULIN-DT, SPANXN5, CALN1, ZRANB1, OR2L8, PGPEP1, LAMA4, TRIM42, HPS3, FSTL5, LPL, UQCC6, KRTAP19-5, PRR32, PTPN4, ENTREP1, MORC3, TARP, SMC5, LOC101928965, TAF1B, OR5H6,
SCPEP1, RUNX3, FGG, PSTPIP1, RDH12, KCNE1, GNAO1, CFAP126, RBM46, GPRIN3, ETFRF1, SLF1, ACBD5, C1S, AICDA, PLAAT1, IFNA13, SSMEM1, IGSF6, GLRA3, HPDL, ZNF583, ZNF157, DROSHA, PRR15L,
HSFY1, NPL, GPRC6A, OR5H1, H2BC3, RNF133, CLDN8, BLK, PIN4, LIPC, PIGV, ZNF276, DUSP13B, TAAR5, PLS3, SLC18A1, NDUFB2, GAGE12B, SIRPA, PHC1, SYS1, OR52A5, TNMD, PRDM7, MARCHF6,
MBTPS2, HSPA14, MSANTD7, SCYGR7, ZBP1, IL11RA, MED12, FUBP3, KRABD1, GAR1, COL19A1, KLRC3, OR7G2, SPIC, HLA-DQB2, KCTD5, MAGEA11, OR2D2, PLXDC2, LRTM2, DCLRE1A, NHLRC2, SCN2A, PLEKHA3, PARP9,
EPCIP, FAM227B, OXSM, RIOK3, OR2AE1, DNM2, DAPK2, SLU7, PTTG1, EIF4EBP2, GP9, GPM6A, CCDC9, NEUROD4, CCNI2, RBM5, CCNB3, JAGN1, SMOC2, BEST1, TLE7, QDPR, FBXO4, COX18, VPS28,
TMEM108, PHEX, TMED7, ACMSD, FKTN, FCGRT, PNRC1, SEC23B, LDB3, PNISR, ALDH3B2, OR5B12, AKR1C8, IL7R, ADIPOR2, SRPK2, ZFYVE16, MRRF, AKAP1, ALPP, ASPG, DBNDD2, CROCC, COMMD5, ACSL3,
SERINC4, WDR6, IRAK2, NEU2, UNCX, NSD2, STXBP3, PGM5, BZW1, PDE6B, MAVS, HOXC11, CATSPERB, RAB44, PCDHA9, KRT35, ZMYND15, MXD1, HSD17B12, CYB561D1, ACACA, TADA2A, TMEM156, FAM24B, PCSK6,
CAVIN4, COL4A2, HADHA, ZBTB8A, TMPRSS11F, SPANXA2, ACTR1A, ABCG8, PIK3CA, BCHE, CPB2, MTMR11, NOL6, ZMYM3, SELENOT, GLRX3, UGT3A1, RESF1, MDFIC, SAA2, FAM111A, FAM209A, S100A13, GPR107, OR5W2,
SCYGR10, SDHAF3, ARHGEF10, ABCA4, KRTAP4-4, ACKR5, VPS13A, TUBA1A, LIPE, DPM1, RBM10, CCDC160, HSD17B11, TATDN2, SLC5A2, NXPH4, TMIGD2, FBXL7, ADAD2, SEMA3A, KRTAP10-11, ABCD2, USP17L1, POLR3F, PDYN,
IFI30, PEX5, SYNGAP1, PKD2L2, ENTPD1, BTNL9, SLC9A4, GDA, ATXN1L, PSKH1, CALHM3, GPRASP2, TAAR6, THY1, UGT1A4, FUCA1, ZG16, MED29, PAF1, TRAT1, ZNF17, CDH11, ACTL6A, ADORA1, PPM1A,
SUCLG2, SLC22A24, NOX3, LIPM, ANGPTL7, GYPB, ACSM6, ARID3C, FAM234B, OR4C45, GTF2H3, EIF2B1, SLC25A15, HOXD4, PDP2, FTSJ3, RBMY1E, IFI27L2, SCAMP1, PHAX, PRMT8, ZSWIM2, PCDHB9, EIF2AK2, IFNAR2,
CCRL2, TCHHL1, CAV2, EDDM3B, SLC5A12, KRT2, RTP5, IQCF5, SCGB1D4, AKAP6, TRIM4, NUDT1, MRM2, ZNF227, SYNE2, CREB3L4, CASP8, KANTR, PDHB, COMT, FHIT, RUNX1, SNAP29, XPC, ZP2,
CCDC70, HLA-DOB, ATP6V0E2, HESX1, APPL1, DDR2, GOSR1, TMEM35A, EIF2S3B, RDH8, A1CF, ALG14, LOC102724652, PBK, NPIPB8, ZNF462, CPEB2, TLE6, FDXACB1, A1BG, NOCT, TSSK2, PCDHB4, DUSP22, WASH8P
